# GOLGI TRANSPORT COMPLEX

Organism: Homo sapiens
Source: Enrichr library COMPARTMENTS Curated 2025
Set type: proteins located in a subcellular compartment
Resource: https://compartments.jensenlab.org/Search

Genes (9):
- COG5 (component of oligomeric golgi complex 5)
- COG8 (component of oligomeric golgi complex 8)
- COG4 (component of oligomeric golgi complex 4)
- COG3 (component of oligomeric golgi complex 3)
- COG2 (component of oligomeric golgi complex 2)
- COG6 (component of oligomeric golgi complex 6)
- CDC42 (cell division cycle 42)
- COG1 (component of oligomeric golgi complex 1)
- COG7 (component of oligomeric golgi complex 7)
